Transcription factor: SS18 (SS18 subunit of BAF chromatin remodeling complex) (part 2 of 4)
Species: Homo sapiens
Database: TFLink, small- and large-scale evidence

Targets, continued:
EFR3B, EFTUD2, EGF, EGFL7, EGFLAM, EGFR, EGLN2, EGLN3, EGR1, EGR2, EGR3, EGR4, EHBP1, EHBP1L1, EHD1, EHD2, EHD3, EHD4, EHF, EHHADH, EHMT1, EI24, EID3, EIF1, EIF1AD,
EIF1B, EIF2A, EIF2AK1, EIF2AK2, EIF2AK3, EIF2AK4, EIF2B1, EIF2B2, EIF2B3, EIF2B4, EIF2B5, EIF2D, EIF2S1, EIF2S3, EIF3A, EIF3B, EIF3D, EIF3E, EIF3F, EIF3G, EIF3H, EIF3J, EIF3K, EIF3L, EIF3M,
EIF4A1, EIF4A2, EIF4A3, EIF4B, EIF4E, EIF4E1B, EIF4E2, EIF4E3, EIF4EBP2, EIF4EBP3, EIF4ENIF1, EIF4G1, EIF4G2, EIF4G3, EIF4H, EIF5, EIF5A, EIF5A2, EIF5B, EIF6, EIPR1, ELAC1, ELAC2, ELANE, ELAPOR1,
ELAPOR2, ELAVL1, ELAVL2, ELAVL4, ELF1, ELF2, ELF3, ELF4, ELFN2, ELK1, ELK3, ELK4, ELL, ELL2, ELL3, ELMO1, ELMO2, ELMOD1, ELMOD2, ELMOD3, ELN, ELOA, ELOA2, ELOA3DP, ELOB,
ELOC, ELOF1, ELOVL1, ELOVL2, ELOVL3, ELOVL4, ELOVL5, ELOVL6, ELOVL7, ELP1, ELP2, ELP3, ELP4, ELP5, EMB, EMC1, EMC10, EMC3, EMC4, EMC6, EMC7, EMC8, EMC9, EMD, EME1,
EME2, EMG1, EMILIN1, EMILIN2, EML1, EML2, EML3, EML4, EML5, EML6, EMP1, EMP2, EMP3, EMSY, EMX1, EMX2, EN1, EN2, ENAH, ENAM, ENC1, ENDOD1, ENDOG, ENDOU, ENDOV,
ENG, ENGASE, ENKD1, ENKUR, ENO1, ENO2, ENO3, ENOPH1, ENOSF1, ENOX1, ENOX2, ENPP1, ENPP2, ENPP3, ENPP4, ENPP6, ENSA, ENTPD2, ENTPD3, ENTPD4, ENTPD5, ENTPD6, ENTPD7, ENTPD8, ENTR1,
ENTREP1, ENTREP2, ENTREP3, ENY2, EOGT, EOLA1, EOLA2, EP300, EP400, EP400P1, EPAS1, EPB41L1, EPB41L2, EPB41L3, EPB41L4A, EPB41L4B, EPB41L5, EPC1, EPC2, EPCAM, EPG5, EPHA1, EPHA10, EPHA2, EPHA3,
EPHA4, EPHA5, EPHA7, EPHA8, EPHB1, EPHB2, EPHB3, EPHB4, EPHB6, EPHX1, EPHX2, EPHX4, EPM2A, EPM2AIP1, EPN1, EPN2, EPN3, EPOR, EPPK1, EPRS1, EPS15, EPS15L1, EPS8, EPS8L1, EPS8L2,
ERAL1, ERAP1, ERAP2, ERBB2, ERBB3, ERBB4, ERBIN, ERC1, ERC2, ERCC1, ERCC3, ERCC4, ERCC5, ERCC6, ERCC6L, ERCC6L2, EREG, ERF, ERFE, ERG, ERGIC1, ERH, ERI1, ERI2, ERI3,
ERICH1, ERICH6, ERLEC1, ERLIN1, ERLIN2, ERMAP, ERMARD, ERMN, ERMP1, ERO1A, ERP44, ERRFI1, ERV3-1, ERVK3-1, ESAM, ESCO1, ESCO2, ESD, ESF1, ESM1, ESPL1, ESPN, ESR2, ESRP1, ESRP2,
ESRRA, ESRRB, ESS2, ESYT1, ESYT2, ESYT3, ETAA1, ETF1, ETFA, ETFBKMT, ETFDH, ETFRF1, ETHE1, ETNK1, ETNK2, ETNPPL, ETS1, ETS2, ETV1, ETV2, ETV3, ETV4, ETV5, ETV6, EVA1A,
EVA1B, EVA1C, EVC, EVC2, EVI2A, EVI2B, EVI5, EVI5L, EVL, EVX1, EVX2, EWSR1, EXD1, EXD2, EXD3, EXO1, EXO5, EXOC1, EXOC2, EXOC3, EXOC3L1, EXOC4, EXOC5, EXOC6, EXOC6B,
EXOC7, EXOC8, EXOG, EXOSC1, EXOSC10, EXOSC2, EXOSC3, EXOSC4, EXOSC5, EXOSC6, EXOSC7, EXOSC8, EXOSC9, EXPH5, EXT1, EXT2, EXTL1, EXTL2, EXTL3, EYA1, EYA2, EYA3, EYA4, EYS, EZH1,
EZH2, EZR, F12, F13A1, F2R, F2RL1, F2RL2, F3, F7, F8, F8A1, FA2H, FAABTP, FAAP100, FAAP20, FABP3, FABP5, FABP6, FADD, FADS1, FADS2, FADS3, FADS6, FAF1, FAF2,
FAH, FAHD1, FAHD2A, FAIM, FAIM2, FAM107A, FAM107B, FAM110A, FAM110C, FAM111A, FAM114A1, FAM114A2, FAM117A, FAM117B, FAM120A, FAM120AOS, FAM120B, FAM120C, FAM124A, FAM131A, FAM131B, FAM131C, FAM133A, FAM133B, FAM135A,
FAM13A, FAM13B, FAM13C, FAM149A, FAM151B, FAM156A, FAM161A, FAM161B, FAM162A, FAM163B, FAM167A, FAM167B, FAM168A, FAM168B, FAM169A, FAM171A1, FAM171A2, FAM171B, FAM174A, FAM174B, FAM174C, FAM177A1, FAM178B, FAM180A, FAM182B,
FAM184A, FAM185A, FAM186A, FAM187A, FAM193B, FAM199X, FAM204A, FAM20A, FAM20B, FAM20C, FAM216A, FAM217B, FAM219A, FAM219B, FAM220A, FAM221A, FAM221B, FAM222A, FAM222B, FAM227A, FAM227B, FAM228B, FAM229A, FAM229B, FAM234A,
FAM237A, FAM240B, FAM240C, FAM241A, FAM241B, FAM32A, FAM3C, FAM43A, FAM43B, FAM47E, FAM50A, FAM50B, FAM53B, FAM53C, FAM76A, FAM76B, FAM78A, FAM81A, FAM81B, FAM86B1, FAM86C1P, FAM89A, FAM89B, FAM8A1, FAM91A1,
FAM9B, FAN1, FANCA, FANCB, FANCC, FANCD2, FANCE, FANCG, FANCI, FANCL, FANCM, FANK1, FAP, FAR1, FAR2, FARP1, FARP2, FARS2, FARSB, FAS, FASN, FASTK, FASTKD1, FASTKD2, FASTKD3,
FASTKD4, FASTKD5, FAT1, FAT2, FAT4, FAU, FAXC, FAXDC2, FBF1, FBLIM1, FBLN1, FBLN5, FBLN7, FBN1, FBN2, FBN3, FBRS, FBRSL1, FBXL12, FBXL13, FBXL14, FBXL16, FBXL17, FBXL18, FBXL19,
FBXL2, FBXL20, FBXL3, FBXL4, FBXL5, FBXL6, FBXL7, FBXL8, FBXL9P, FBXO10, FBXO11, FBXO15, FBXO16, FBXO17, FBXO2, FBXO22, FBXO24, FBXO25, FBXO27, FBXO28, FBXO3, FBXO30, FBXO31, FBXO32, FBXO33,
FBXO34, FBXO36, FBXO38, FBXO39, FBXO4, FBXO41, FBXO42, FBXO43, FBXO44, FBXO45, FBXO46, FBXO48, FBXO5, FBXO6, FBXO7, FBXO9, FBXW2, FBXW5, FBXW7, FBXW8, FBXW9, FCF1, FCGR2A, FCGRT, FCHO1,
FCHSD1, FCHSD2, FCRLA, FCRLB, FCSK, FDFT1, FDPS, FDX1, FDX2, FDXACB1, FDXR, FECH, FEM1A, FEM1B, FEN1, FER, FERMT2, FERRY3, FEV, FEZ1, FEZ2, FGD1, FGD2, FGD4, FGD5,
FGD6, FGF1, FGF11, FGF13, FGF18, FGF19, FGF2, FGF21, FGF22, FGF3, FGF5, FGF7, FGF8, FGF9, FGFBP2, FGFBP3, FGFR1, FGFR1OP2, FGFR2, FGFR3, FGFR4, FGFRL1, FGGY, FGL2, FH,
FHAD1, FHDC1, FHIP1A, FHIP1B, FHIP2A, FHIP2B, FHIT, FHL1, FHL2, FHL3, FHOD1, FHOD3, FIBCD1, FIBP, FICD, FIG4, FIGN, FIGNL1, FILIP1, FILIP1L, FIP1L1, FIRRM, FIS1, FITM2, FIZ1,
FJX1, FKBP10, FKBP11, FKBP14, FKBP15, FKBP1A, FKBP1B, FKBP2, FKBP3, FKBP4, FKBP5, FKBP7, FKBP8, FKBP9, FKBPL, FKRP, FKSG63, FKTN, FLACC1, FLCN, FLI1, FLII, FLNA, FLNB, FLNC,
FLOT1, FLRT2, FLRT3, FLT1, FLT3, FLT3LG, FLT4, FLVCR1, FLVCR2, FLYWCH1, FLYWCH2, FMC1, FMN1, FMN2, FMNL1, FMNL2, FMNL3, FMO1, FMO4, FMO5, FN1, FN3K, FN3KRP, FNBP1, FNBP4,
FNDC1, FNDC10, FNDC11, FNDC3A, FNDC3B, FNDC4, FNDC5, FNDC7, FNIP1, FNIP2, FNTA, FNTB, FOCAD, FOS, FOSB, FOSL1, FOSL2, FOXA1, FOXA3, FOXB1, FOXC1, FOXC2, FOXD1, FOXD2, FOXD3,
FOXF1, FOXF2, FOXI2, FOXJ1, FOXJ2, FOXJ3, FOXK1, FOXK2, FOXL1, FOXM1, FOXN2, FOXN3, FOXN4, FOXO1, FOXO3, FOXO6, FOXP1, FOXP2, FOXP4, FOXQ1, FOXRED1, FOXRED2, FPGS, FPR1, FPR2,
FRA10AC1, FRAS1, FRAT1, FRAT2, FREY1, FRG1, FRK, FRMD1, FRMD3, FRMD4A, FRMD4B, FRMD5, FRMD6, FRMD7, FRMD8, FRMPD2, FRRS1, FRS2, FRS3, FRY, FRYL, FSAF1, FSCN1, FSCN2, FSD1,
FSD1L, FSD2, FSIP1, FSIP2, FST, FSTL1, FSTL3, FSTL4, FTCD, FTCDNL1, FTH1, FTMT, FTO, FTSJ3, FUBP1, FUBP3, FUCA1, FUCA2, FUNDC1, FUNDC2, FUOM, FURIN, FUS, FUT1, FUT3,
FUT4, FUT8, FUZ, FXN, FXR1, FXYD1, FXYD2, FXYD3, FXYD5, FXYD6, FXYD7, FYN, FYRD1, FYTTD1, FZD1, FZD10, FZD2, FZD4, FZD5, FZD6, FZD7, FZD8, FZD9, FZR1, G0S2,
G2E3, G3BP1, G3BP2, G6PC3, G6PD, GAA, GAB1, GAB2, GAB3, GABARAP, GABARAPL1, GABARAPL2, GABBR1, GABBR2, GABPA, GABPB1, GABPB2, GABRA1, GABRA5, GABRB3, GABRD, GABRE, GABRP, GABRQ, GABRR1,
GAD1, GAD2, GADD45A, GADD45B, GADD45G, GADD45GIP1, GAK, GAL3ST1, GALC, GALE, GALK1, GALK2, GALM, GALNS, GALNT1, GALNT10, GALNT11, GALNT12, GALNT14, GALNT15, GALNT16, GALNT17, GALNT18, GALNT2, GALNT4,
GALNT9, GALNTL6, GALT, GAMT, GAN, GANC, GAP43, GAPDH, GAPVD1, GAR1, GAREM1, GAREM2, GARIN5A, GARNL3, GARS1, GART, GAS1, GAS2, GAS2L1, GAS2L3, GAS6, GAS7, GASK1B, GATA2, GATA3,
GATA4, GATA5, GATA6, GATAD1, GATAD2A, GATAD2B, GATB, GATC, GATD1, GATD3B, GATM, GBA1, GBE1, GBF1, GBGT1, GBP2, GBP3, GBP5, GBX1, GBX2, GCA, GCAT, GCC1, GCC2, GCDH,
GCFC2, GCGR, GCH1, GCHFR, GCLC, GCLM, GCM2, GCN1, GCNT1, GCNT2, GCNT3, GDAP1, GDAP2, GDE1, GDF11, GDF15, GDF5, GDF6, GDF7, GDI1, GDI2, GDNF, GDPD1, GDPD3, GDPD4,
GDPD5, GDPGP1, GEM, GEMIN2, GEMIN4, GEMIN5, GEMIN6, GEMIN7, GEMIN8, GEN1, GET3, GET4, GFAP, GFER, GFI1, GFI1B, GFM1, GFM2, GFOD1, GFPT1, GFPT2, GFRA1, GFRA2, GFRA3, GFUS,
GFY, GGA1, GGA2, GGA3, GGACT, GGCX, GGH, GGNBP2, GGPS1, GGT5, GGT7, GGTLC2, GH1, GHR, GHRHR, GID4, GID8, GIGYF1, GIGYF2, GIN1, GINM1, GINS1, GINS2, GINS3, GINS4,
GIPC1, GIPC2, GIPR, GIT1, GIT2, GJA1, GJA3, GJA5, GJB2, GJC1, GK, GK5, GKAP1, GKN1, GLA, GLB1, GLB1L, GLB1L2, GLCCI1, GLDC, GLDN, GLE1, GLG1, GLI1, GLI2,
GLI3, GLI4, GLIPR1, GLIPR1L1, GLIPR1L2, GLIS1, GLIS2, GLIS3, GLMN, GLOD4, GLP2R, GLRA1, GLRX, GLRX2, GLRX3, GLRX5, GLS, GLT8D2, GLTP, GLTPD2, GLUD1, GLUL, GLYATL1, GLYCTK, GLYR1,
GM2A, GMCL1, GMDS, GMEB2, GMFB, GMFG, GMIP, GMNC, GMNN, GMPPA, GMPR, GMPR2, GNA11, GNA12, GNA13, GNAI1, GNAI2, GNAI3, GNAL, GNAO1, GNAQ, GNAS, GNAT1, GNAT2, GNB1,
GNB1L, GNB2, GNB4, GNB5, GNE, GNG12, GNG13, GNG5, GNG7, GNG8, GNL1, GNL3, GNL3L, GNPAT, GNPDA1, GNPNAT1, GNPTAB, GNPTG, GNS, GOLGA1, GOLGA3, GOLGA4, GOLGA5, GOLGA7, GOLGA7B,
GOLGA8A, GOLGA8B, GOLGB1, GOLIM4, GOLM1, GOLM2, GOLPH3, GON4L, GON7, GORAB, GORASP1, GORASP2, GOSR1, GOSR2, GOT1, GOT2, GPA33, GPAA1, GPALPP1, GPAM, GPANK1, GPAT3, GPAT4, GPATCH11, GPATCH2,
GPATCH2L, GPATCH3, GPATCH4, GPBAR1, GPBP1, GPBP1L1, GPC1, GPC2, GPC3, GPC4, GPC5, GPC6, GPCPD1, GPD1L, GPD2, GPER1, GPHN, GPHRA, GPHRB, GPI, GPKOW, GPLD1, GPM6B, GPN1, GPN2,
GPN3, GPNMB, GPR107, GPR108, GPR12, GPR137, GPR137B, GPR137C, GPR146, GPR153, GPR156, GPR157, GPR158, GPR160, GPR161, GPR162, GPR17, GPR173, GPR176, GPR180, GPR183, GPR19, GPR20, GPR21, GPR27,
GPR3, GPR35, GPR37, GPR39, GPR6, GPR78, GPR83, GPR87, GPRASP1, GPRASP3, GPRC5A, GPRC5B, GPRC5C, GPRIN1, GPS1, GPS2, GPSM1, GPSM2, GPSM3, GPT, GPT2, GPX1, GPX4, GPX8, GRAMD1A,
GRAMD1B, GRAMD1C, GRAMD2B, GRAMD4, GRAP2, GRB10, GREB1, GREB1L, GREM1, GREM2, GREP1, GRHL2, GRHL3, GRHPR, GRIA2, GRIA3, GRID1, GRIFIN, GRIK3, GRIK4, GRIK5, GRIN1, GRIN2A, GRIN2B, GRIN2C,
GRIN3B, GRINA, GRIP1, GRIP2, GRK2, GRK3, GRK4, GRK5, GRK6, GRM1, GRM2, GRM4, GRM8, GRN, GRPEL1, GRPEL2, GRPR, GRSF1, GRWD1, GSAP, GSC, GSDMC, GSDME, GSE1, GSG1,
GSG1L, GSK3A, GSK3B, GSKIP, GSN, GSPT1, GSPT2, GSR, GSTA1, GSTA4, GSTA5, GSTCD, GSTK1, GSTM4, GSTM5, GSTO1, GSTO2, GSTP1, GSX1, GSX2, GTF2A1, GTF2A2, GTF2B, GTF2E1, GTF2E2,
GTF2F1, GTF2F2, GTF2H1, GTF2H2C, GTF2H3, GTF2H4, GTF2I, GTF2IRD1, GTF3A, GTF3C1, GTF3C2, GTF3C3, GTF3C4, GTF3C5, GTF3C6, GTPBP1, GTPBP10, GTPBP2, GTPBP3, GTPBP4, GTPBP6, GTPBP8, GTSF1, GTSF1L, GUCA2A,
GUCD1, GUCY1A1, GUCY1A2, GUCY1B1, GUF1, GUK1, GULP1, GUSB, GVQW3, GXYLT1, GXYLT2, GYG1, GYPE, GYS1, GZF1, H1-1, H1-10, H1-2, H1-3, H1-4, H1-5, H2AC11, H2AC12, H2AC20, H2AC21,
H2AC25, H2AC4, H2AC7, H2AJ, H2AX, H2AZ1, H2AZ2, H2BC11, H2BC12, H2BC13, H2BC14, H2BC15, H2BC17, H2BC18, H2BC21, H2BC26, H2BC3, H2BC4, H2BC5, H2BC9, H3-3A, H3C1, H3C15, H4C1, H6PD,
HACD1, HACD2, HACD4, HACE1, HACL1, HACL2, HADH, HADHA, HADHB, HAGH, HAGHL, HAND1, HAND2, HAP1, HAPSTR1, HARBI1, HARS1, HARS2, HAS2, HAS3, HASPIN, HAT1, HAUS1, HAUS2, HAUS3,
HAUS4, HAUS5, HAUS7, HAUS8, HAVCR1, HAX1, HBD, HBEGF, HBM, HBP1, HBQ1, HBS1L, HCAR2, HCCS, HCFC1, HCFC1R1, HCFC2, HCN1, HCN2, HCN3, HCN4, HCRTR1, HCST, HDAC1, HDAC10,
HDAC11, HDAC2, HDAC3, HDAC4, HDAC5, HDAC7, HDAC8, HDAC9, HDDC2, HDDC3, HDGF, HDGFL2, HDGFL3, HDHD2, HDHD5, HDIP1, HDLBP, HEATR1, HEATR3, HEATR5A, HEATR6, HEBP1, HEBP2, HECA, HECTD1,
HECTD2, HECTD3, HECW1, HECW2, HEG1, HELLS, HELQ, HELT, HELZ, HELZ2, HEMK1, HEMK2, HENMT1, HERC1, HERC3, HERC4, HERC5, HERC6, HERPUD1, HERPUD2, HES1, HES2, HES3, HES4, HES5,
HES6, HEXA, HEXB, HEXD, HEXIM1, HEXIM2, HEY1, HEY2, HEYL, HFM1, HGD, HGF, HGFAC, HGH1, HGS, HGSNAT, HHAT, HHATL, HHIP, HIBADH, HIBCH, HIC1, HIC2, HID1, HIF1A,
HIF1AN, HIKESHI, HILPDA, HINFP, HINT1, HINT2, HINT3, HIP1, HIP1R, HIPK1, HIPK2, HIPK3, HIRA, HIRIP3, HIVEP1, HIVEP2, HIVEP3, HJURP, HJV, HK1, HK2, HK3, HLA-DMA, HLA-DOB, HLA-G,
HLCS, HLF, HLTF, HLX, HM13, HMBOX1, HMBS, HMCES, HMCN1, HMCN2, HMG20A, HMG20B, HMGA1, HMGA2, HMGB1, HMGB2, HMGB4, HMGCL, HMGCLL1, HMGCR, HMGCS1, HMGCS2, HMGN1, HMGN2, HMGN3,
HMGN4, HMGN5, HMGXB3, HMGXB4, HMOX1, HMOX2, HMX1, HMX2, HMX3, HNF4G, HNMT, HNRNPA0, HNRNPA1, HNRNPA2B1, HNRNPA3, HNRNPAB, HNRNPD, HNRNPDL, HNRNPF, HNRNPH1, HNRNPH2, HNRNPH3, HNRNPK, HNRNPL, HNRNPLL,
HNRNPM, HNRNPR, HNRNPU, HNRNPUL1, HNRNPUL2, HNRNPUL2-BSCL2, HOATZ, HOMER1, HOMER2, HOMER3, HOOK1, HOOK2, HOOK3, HOXA1, HOXA10, HOXA11, HOXA13, HOXA2, HOXA3, HOXA4, HOXA5, HOXA6, HOXA7, HOXA9, HOXB2,
HOXB3, HOXB4, HOXB5, HOXB6, HOXB7, HOXB8, HOXB9, HOXC10, HOXC11, HOXC12, HOXC13, HOXC4, HOXC5, HOXC6, HOXC8, HOXC9, HOXD1, HOXD10, HOXD11, HOXD12, HOXD13, HOXD3, HOXD8, HOXD9, HP1BP3,
HPCA, HPCAL1, HPCAL4, HPD, HPDL, HPF1, HPGDS, HPN, HPRT1, HPS1, HPS3, HPS4, HPS5, HPSE, HPX, HR, HRAS, HRCT1, HRH1, HRH2, HRH3, HRK, HROB, HS1BP3, HS3ST2,
HS3ST3A1, HS3ST3B1, HS3ST4, HS6ST1, HSBP1, HSBP1L1, HSD11B1, HSD11B1L, HSD11B2, HSD17B1, HSD17B11, HSD17B12, HSD17B14, HSD17B3, HSD17B4, HSD17B6, HSD17B7, HSD17B8, HSD3B1, HSD3B7, HSDL1, HSDL2, HSF1, HSF2, HSF2BP,
HSP90AA1, HSP90AB1, HSP90B1, HSPA12A, HSPA14, HSPA1A, HSPA1B, HSPA1L, HSPA2, HSPA4, HSPA4L, HSPA5, HSPA6, HSPA8, HSPA9, HSPB1, HSPB2, HSPB2-C11orf52, HSPB3, HSPB6, HSPB7, HSPB8, HSPB9, HSPBAP1, HSPBP1,
HSPD1, HSPE1, HSPE1-MOB4, HSPG2, HSPH1, HTATIP2, HTATSF1, HTD2, HTR1A, HTR1D, HTR1E, HTR3A, HTR5A, HTR7, HTRA1, HTRA2, HTT, HUNK, HUS1, HUWE1, HYAL2, HYAL3, HYCC1, HYCC2, HYKK,
HYLS1, HYPK, IARS1, IARS2, IBA57, IBTK, ICA1, ICA1L, ICAM1, ICAM5, ICE1, ICE2, ICMT, ID1, ID2, ID3, ID4, IDE, IDH1, IDH3A, IDH3B, IDI1, IDNK, IDS, IDUA,
IER2, IER3, IER3IP1, IER5, IER5L, IFFO1, IFFO2, IFI16, IFI27, IFI30, IFI35, IFI44L, IFI6, IFIH1, IFIT1, IFIT2, IFIT3, IFIT5, IFITM10, IFITM2, IFITM3, IFNAR2, IFNGR1, IFNGR2, IFRD1,
IFRD2, IFT122, IFT140, IFT172, IFT20, IFT22, IFT25, IFT38, IFT43, IFT46, IFT52, IFT54, IFT56, IFT57, IFT74, IFT80, IFT81, IFT88, IFTAP, IGBP1, IGDCC3, IGDCC4, IGF1, IGF1R, IGF2,
IGF2BP1, IGF2BP2, IGF2BP3, IGF2R, IGFBP2, IGFBP3, IGFBP4, IGFBP5, IGFBP6, IGFBP7, IGFL2, IGFL3, IGFL4, IGFLR1, IGHMBP2, IGHV1-3, IGKV6D-41, IGLV1-51, IGLV2-8, IGLV3-19, IGLV3-21, IGLV3-22, IGLV4-69, IGSF1, IGSF11,
IGSF23, IGSF3, IGSF8, IGSF9, IGSF9B, IHH, IK, IKBIP, IKBKB, IKBKE, IKBKG, IKZF4, IKZF5, IL10RA, IL10RB, IL11, IL11RA, IL12A, IL12B, IL13, IL13RA1, IL15, IL15RA, IL17B, IL17D,
IL17RA, IL17RC, IL17RD, IL17REL, IL18BP, IL18R1, IL19, IL1A, IL1B, IL1R1, IL1R2, IL1RAP, IL1RN, IL20, IL20RB, IL21R, IL23A, IL24, IL26, IL31RA, IL32, IL33, IL33R, IL34, IL3RA,
IL40, IL4I1, IL4R, IL5, IL5RA, IL6, IL6R, IL6ST, IL7, IL7R, ILDR2, ILF2, ILF3, ILK, ILKAP, ILRUN, IMMP1L, IMMP2L, IMP3, IMP4, IMPA1, IMPACT, IMPDH1, IMPDH2, IMPG1,
INAFM1, INAVA, INCA1, INF2, ING1, ING2, ING4, ING5, INHA, INHBA, INHBB, INHBE, INIP, INKA1, INKA2, INMT, INMT-MINDY4, INO80, INO80B, INO80B-WBP1, INO80C, INO80E, INPP1, INPP4B, INPP5A,
INPP5B, INPP5E, INPP5F, INPP5K, INPPL1, INSIG1, INSIG2, INSL6, INSM1, INSR, INSYN1, INSYN2A, INSYN2B, INTS1, INTS10, INTS11, INTS12, INTS13, INTS14, INTS15, INTS2, INTS3, INTS4, INTS5, INTS6,
INTS6L, INTS7, INTS8, INTS9, INTU, INVS, IP6K2, IP6K3, IPMK, IPO11, IPO13, IPO4, IPO5, IPO7, IPO8, IPO9, IPPK, IQANK1, IQCB1, IQCC, IQCE, IQCH, IQCK, IQCN, IQGAP1,
IQGAP2, IQGAP3, IQSEC1, IQSEC2, IQSEC3, IQUB, IRAG1, IRAK1, IRAK1BP1, IRAK2, IRAK4, IREB2, IRF1, IRF2, IRF2BP1, IRF2BP2, IRF2BPL, IRF3, IRF4, IRF6, IRF7, IRF9, IRGQ, IRS1, IRS4,
IRX1, IRX2, IRX2-DT, IRX3, IRX4, IRX5, IRX6, ISCA1, ISCU, ISG15, ISG20, ISG20L2, ISL2, ISLR, ISLR2, ISM1, ISM2, IST1, ISY1, ISYNA1, ITCH, ITFG1, ITGA1, ITGA10, ITGA11,
ITGA2, ITGA3, ITGA4, ITGA5, ITGA6, ITGA7, ITGA9, ITGAE, ITGAV, ITGAX, ITGB1, ITGB1BP1, ITGB2, ITGB3, ITGB3BP, ITGB4, ITGB5, ITGB8, ITGBL1, ITIH4, ITIH5, ITK, ITM2B, ITM2C, ITPA,
ITPK1, ITPKA, ITPKB, ITPKC, ITPR1, ITPR2, ITPR3, ITPRID2, ITPRIP, ITPRIPL2, ITSN1, ITSN2, IVD, IVNS1ABP, IWS1, IZUMO1, IZUMO4, JADE1, JADE2, JADE3, JAG1, JAG2, JAGN1, JAK1, JAK2,
JAK3, JAKMIP1, JAKMIP2, JAM2, JAM3, JARID2, JAZF1, JCAD, JCHAIN, JDP2, JKAMP, JMJD1C, JMJD4, JMJD6, JMJD8, JMY, JOSD1, JOSD2, JPH1, JPH2, JPH3, JPT1, JRK, JRKL, JSRP1,
JTB, JUN, JUNB, JUND, JUP, KALRN, KANK1, KANK2, KANK3, KANK4, KANSL1, KANSL3, KANTR, KARS1, KAT14, KAT2A, KAT2B, KAT5, KAT6A, KAT6B, KAT7, KAT8, KATNA1, KATNAL1, KATNAL2,
KATNB1, KATNBL1, KATNIP, KAZALD1, KAZN, KBTBD11, KBTBD2, KBTBD3, KBTBD4, KBTBD6, KBTBD7, KBTBD8, KCMF1, KCNA1, KCNA3, KCNAB1, KCNAB2, KCNAB3, KCNB1, KCNC1, KCNC3, KCNC4, KCND1, KCND3, KCNE1,
KCNE4, KCNF1, KCNG1, KCNG3, KCNH1, KCNH2, KCNH3, KCNH4, KCNH6, KCNIP1, KCNIP2, KCNIP3, KCNJ10, KCNJ11, KCNJ12, KCNJ15, KCNJ18, KCNJ2, KCNJ4, KCNJ5, KCNJ5-AS1, KCNJ6, KCNJ8, KCNK1, KCNK10,
KCNK12, KCNK13, KCNK2, KCNK3, KCNK4, KCNK5, KCNK6, KCNK9, KCNMA1, KCNN1, KCNN4, KCNQ1, KCNQ2, KCNQ3, KCNQ4, KCNQ5, KCNS2, KCNS3, KCNT1, KCP, KCTD1, KCTD10, KCTD11, KCTD12, KCTD13,
KCTD14, KCTD15, KCTD16, KCTD17, KCTD18, KCTD19, KCTD2, KCTD20, KCTD21, KCTD3, KCTD5, KCTD6, KCTD7, KCTD8, KCTD9, KDELR1, KDELR2, KDELR3, KDM1A, KDM2A, KDM2B, KDM3A, KDM3B, KDM4A, KDM4B,
KDM4C, KDM4D, KDM5A, KDM5B, KDM5C, KDM6A, KDM6B, KDM7A, KDM8, KDSR, KEAP1, KHDC1, KHDC4, KHDRBS3, KHK, KHNYN, KIAA0040, KIAA0232, KIAA0319, KIAA0319L, KIAA0513, KIAA0586, KIAA0753, KIAA0825, KIAA0930,
KIAA1143, KIAA1191, KIAA1217, KIAA1328, KIAA1586, KIAA1614, KIAA1671, KIAA2012, KIAA2013, KICS2, KIDINS220, KIF11, KIF12, KIF13A, KIF13B, KIF15, KIF16B, KIF17, KIF18A, KIF18B, KIF1A, KIF1B, KIF1C, KIF20A, KIF20B,
KIF21A, KIF21B, KIF22, KIF23, KIF25, KIF26A, KIF26B, KIF2A, KIF2C, KIF3A, KIF3B, KIF3C, KIF4A, KIF5A, KIF5C, KIF7, KIF9, KIFAP3, KIFBP, KIFC1, KIFC2, KIFC3, KIN, KIRREL1, KIRREL3,
KIT, KITLG, KIZ, KLC1, KLC2, KLC3, KLC4, KLF10, KLF11, KLF13, KLF14, KLF15, KLF16, KLF2, KLF3, KLF4, KLF5, KLF6, KLF7, KLHDC10, KLHDC2, KLHDC3, KLHDC4, KLHDC7A, KLHDC8A,
KLHDC8B, KLHDC9, KLHL11, KLHL12, KLHL14, KLHL17, KLHL18, KLHL2, KLHL20, KLHL21, KLHL22, KLHL23, KLHL24, KLHL25, KLHL26, KLHL27, KLHL28, KLHL29, KLHL33, KLHL36, KLHL38, KLHL4, KLHL41, KLHL42, KLHL5,
KLHL7, KLHL8, KLHL9, KLK1, KLK10, KLK13, KLK4, KLK5, KLK6, KLLN, KLRC2, KLRD1, KLRG1, KLRK1, KMO, KMT2A, KMT2B, KMT2C, KMT2D, KMT2E, KMT5A, KMT5B, KMT5C, KNCN, KNDC1,
KNL1, KNOP1, KNSTRN, KNTC1, KPNA1, KPNA2, KPNA4, KPNA5, KPNA6, KPNA7, KPNB1, KPTN, KRABD2, KRABD3, KRAS, KRCC1, KREMEN2, KRI1, KRIT1, KRR1, KRT10, KRT10-AS1, KRT13, KRT15, KRT16,
KRT17, KRT18, KRT19, KRT2, KRT23, KRT24, KRT27, KRT3, KRT34, KRT36, KRT4, KRT5, KRT6A, KRT7, KRT75, KRT8, KRT80, KRT86, KRTAP1-1, KRTAP1-3, KRTAP1-4, KRTAP10-4, KRTAP10-6, KRTAP10-7, KRTAP12-2,
KRTAP2-3, KRTAP2-4, KRTAP3-1, KRTAP4-1, KRTAP4-11, KRTAP4-12, KRTAP4-2, KRTAP4-3, KRTAP4-4, KRTAP4-5, KRTAP4-6, KRTAP4-8, KRTAP4-9, KRTAP5-5, KRTAP9-1, KRTAP9-7, KRTAP9-8, KRTCAP2, KRTDAP, KSR1, KSR2, KTN1, KXD1, KY, KYAT1,
KYAT3, L2HGDH, L3HYPDH, L3MBTL1, L3MBTL2, L3MBTL3, L3MBTL4, LACTB, LACTB2, LAD1, LAMA1, LAMA2, LAMA3, LAMA4, LAMA5, LAMB1, LAMB2, LAMB3, LAMB4, LAMC1, LAMC3, LAMP1, LAMP2, LAMTOR1, LAMTOR2,
LAMTOR3, LAMTOR4, LAMTOR5, LANCL1, LANCL2, LAP3, LAPTM4A, LAPTM4B, LAPTM5, LARGE1, LARGE2, LARP1, LARP1B, LARP4, LARP4B, LARP6, LARP7, LARS1, LARS2, LAS1L, LASP1, LAT2, LATS1, LATS2, LAX1,
LAYN, LBH, LBHD1, LBP, LBR, LBX2, LCA5, LCA5L, LCK, LCLAT1, LCMT1, LCN15, LCN2, LCN8, LCNL1, LCOR, LCORL, LCP1, LCP2, LCTL, LDAF1, LDAH, LDB1, LDB2, LDB3,
LDHA, LDHB, LDLR, LDLRAD3, LDLRAD4, LDLRAP1, LDOC1, LEAP2, LEF1, LEFTY1, LEKR1, LEMD1, LEMD2, LEMD3, LENEP, LENG1, LENG8, LEO1, LEPROTL1, LETM1, LETM2, LETMD1, LFNG, LGALS1, LGALS2,
LGALS3, LGALS3BP, LGALS8, LGALS9, LGALS9C, LGALSL, LGI1, LGI2, LGI4, LGMN, LGR4, LGR5, LGR6, LGSN, LHB, LHCGR, LHFPL2, LHFPL4, LHFPL5, LHX1, LHX2, LHX3, LHX4, LHX6, LHX8,
LHX9, LIAS, LIAT1, LIF, LIFR, LIG1, LIG4, LIMA1, LIMCH1, LIMD1, LIMD2, LIME1, LIMK1, LIMK2, LIMS1, LIMS2, LIN28B, LIN37, LIN54, LIN7B, LIN9, LINC02694, LINC02898, LINC03040, LINGO1,
LINS1, LIPA, LIPE, LIPH, LIPM, LIPT1, LIPT2, LITAF, LIX1, LIX1L, LKAAEAR1, LLGL1, LLGL2, LLPH, LMAN1, LMAN1L, LMAN2, LMBR1, LMBR1L, LMBRD1, LMCD1, LMF1, LMF2, LMLN, LMNA,
LMNB1, LMNB2, LMNTD1, LMNTD2, LMO1, LMO2, LMO4, LMO7, LMO7DN, LMOD1, LMTK1, LMTK2, LMTK3, LMX1A, LMX1B, LNP1, LNPEP, LNPK, LNX1, LNX2, LOC100505841, LOC102723971, LOC102724159, LOC400499, LOC441493,
LOC645967, LOC730098, LONP1, LONP2, LONRF1, LONRF3, LOX, LOXL1, LOXL2, LOXL3, LOXL4, LPAR1, LPCAT2, LPCAT3, LPCAT4, LPGAT1, LPIN1, LPIN2, LPIN3, LPP, LRATD1, LRATD2, LRBA, LRCH3, LRCH4,
LRCOL1, LRFN2, LRFN3, LRFN4, LRFN5, LRGUK, LRIF1, LRIG1, LRIG3, LRIT1, LRMDA, LRP1, LRP10, LRP11, LRP12, LRP1B, LRP2BP, LRP3, LRP4, LRP5, LRP5L, LRP6, LRP8, LRPAP1, LRPPRC,
LRRC1, LRRC10B, LRRC14, LRRC15, LRRC17, LRRC2, LRRC20, LRRC23, LRRC24, LRRC26, LRRC27, LRRC28, LRRC32, LRRC36, LRRC37A3, LRRC37B, LRRC38, LRRC39, LRRC4, LRRC40, LRRC41, LRRC42, LRRC45, LRRC46, LRRC47,
LRRC49, LRRC4B, LRRC4C, LRRC52, LRRC53, LRRC56, LRRC57, LRRC58, LRRC59, LRRC63, LRRC7, LRRC71, LRRC74A, LRRC74B, LRRC75A, LRRC75B, LRRC8A, LRRC8B, LRRC8C, LRRC8D, LRRC8E, LRRCC1, LRRD1, LRRFIP1, LRRFIP2,
LRRIQ1, LRRK1, LRRK2, LRRN2, LRRN3, LRRN4, LRRN4CL, LRRTM2, LRSAM1, LRTM1, LRWD1, LSAMP, LSG1, LSM10, LSM11, LSM12, LSM14A, LSM14B, LSM2, LSM3, LSM5, LSM7, LSM8, LSMEM1, LSP1,
LSR, LSS, LTA4H, LTAP1, LTB4R2, LTBP1, LTBP2, LTBP3, LTBP4, LTBR, LTK, LTN1, LTO1, LUC7L, LUC7L2, LUC7L3, LUM, LURAP1, LUZP1, LXN, LY6D, LY6G5C, LY6H, LY6K, LY6L,
LY96, LYAR, LYL1, LYN, LYNX1, LYPD1, LYPD3, LYPD5, LYPD6, LYPLA1, LYPLA2, LYPLAL1, LYRM1, LYRM4, LYRM9, LYSET, LYSMD1, LYSMD3, LYSMD4, LYST, LYZL2, LZIC, LZTFL1, LZTR1, LZTS1,
LZTS2, LZTS3, M1AP, M6PR, MAB21L3, MAB21L4, MACF1, MACIR, MACO1, MACROD1, MACROH2A1, MACROH2A2, MAD1L1, MAD2L1, MAD2L1BP, MAD2L2, MADCAM1, MADD, MAEL, MAF, MAF1, MAFA, MAFB, MAFF, MAFG,
MAFK, MAG, MAGED2, MAGEE1, MAGEF1, MAGEH1, MAGI1, MAGI2, MAGI3, MAGIX, MAGOH, MAGOHB, MAGT1, MAIP1, MAJIN, MAK, MAK16, MAL, MALRD1, MALSU1, MALT1, MAML1, MAML2, MAML3, MAMLD1,
MAN1A1, MAN1A2, MAN1B1, MAN1C1, MAN2A2, MAN2B1, MAN2B2, MAN2C1, MANBA, MANBAL, MANEAL, MAOA, MAP1A, MAP1B, MAP1LC3A, MAP1LC3B, MAP1S, MAP2, MAP2K1, MAP2K2, MAP2K3, MAP2K4, MAP2K5, MAP2K6, MAP3K1,
MAP3K10, MAP3K11, MAP3K12, MAP3K13, MAP3K14, MAP3K20, MAP3K3, MAP3K4, MAP3K5, MAP3K6, MAP3K7, MAP3K7CL, MAP3K8, MAP3K9, MAP4, MAP4K1, MAP4K2, MAP4K3, MAP4K4, MAP4K5, MAP6, MAP6D1, MAP7D1, MAP9, MAPDA,
MAPK1, MAPK10, MAPK11, MAPK12, MAPK13, MAPK14, MAPK1IP1L, MAPK3, MAPK6, MAPK7, MAPK8, MAPK8IP1, MAPK8IP2, MAPK8IP3, MAPK9, MAPKAP1, MAPKAPK3, MAPKAPK5, MAPKBP1, MAPRE2, MAPRE3, MAPT, MARCHF1, MARCHF10, MARCHF2,
MARCHF3, MARCHF4, MARCHF5, MARCHF6, MARCHF7, MARCHF8, MARCKS, MARF1, MARK1, MARK2, MARK3, MARK4, MARS1, MARVELD1, MARVELD2, MARVELD3, MASP1, MASP2, MAST1, MAST2, MAST3, MAST4, MASTL, MAT2A, MAT2B,
MATCAP1, MATCAP2, MATK, MATN1, MATN2, MATR3, MAU2, MAX, MAZ, MB, MB21D2, MBD1, MBD2, MBD3, MBD3L1, MBD5, MBD6, MBIP, MBL2, MBLAC1, MBLAC2, MBNL1, MBNL3, MBOAT1, MBOAT2,
MBOAT7, MBP, MBTD1, MBTPS1, MBTPS2, MC2R, MC5R, MCAM, MCAT, MCC, MCCC1, MCCC2, MCEE, MCF2L, MCF2L2, MCFD2, MCHR1, MCIDAS, MCL1, MCM10, MCM2, MCM3, MCM3AP, MCM4, MCM6,
MCM7, MCM8, MCM9, MCMBP, MCMDC2, MCOLN1, MCOLN2, MCOLN3, MCRIP1, MCRIP2, MCTP1, MCTP2, MCTS1, MCU, MCUB, MCUR1, MDC1, MDFI, MDFIC, MDGA1, MDH1, MDH1B, MDH2, MDK, MDM2,
MDM4, MDN1, MDP1, MDS2, ME1, ME2, ME3, MEAF6, MEAK7, MECOM, MECP2, MECR, MED1, MED10, MED11, MED12, MED12L, MED13, MED13L, MED14, MED15, MED16, MED17, MED18, MED20,
MED22, MED23, MED24, MED25, MED26, MED27, MED28, MED30, MED31, MED4, MED6, MED8, MED9, MEDAG, MEF2A, MEF2B, MEF2C, MEF2D, MEFV, MEGF10, MEGF11, MEGF6, MEGF8, MEGF9, MEIS1,
MEIS2, MEIS3, MELK, MELTF, MEMO1, MEN1, MEOX1, MEOX2, MEPCE, MERTK, MESD, MESP1, MESP2, MEST, MET, METAP1, METAP1D, METAP2, METRN, METRNL, METTL1, METTL13, METTL14, METTL15, METTL16,
METTL17, METTL18, METTL21A, METTL23, METTL25, METTL26, METTL2A, METTL2B, METTL3, METTL4, METTL5, METTL6, METTL8, METTL9, MEX3A, MEX3B, MEX3C, MEX3D, MFAP2, MFAP3, MFAP3L, MFAP4, MFAP5, MFF, MFGE8,
MFHAS1, MFN1, MFN2, MFRP, MFSD1, MFSD11, MFSD12, MFSD2B, MFSD6, MFSD8, MGA, MGAT2, MGAT3, MGAT4A, MGAT4B, MGAT5B, MGLL, MGME1, MGMT, MGP, MGRN1, MGST1, MGST2, MGST3, MIA2,
MIA3, MIB1, MIB2, MICAL1, MICAL2, MICAL3, MICALL1, MICALL2, MICB, MICOS10, MICOS10-NBL1, MICOS13, MICU1, MICU2, MICU3, MID1, MIDEAS, MIDN, MIEF1, MIEF2, MIEN1, MIER1, MIER2, MIER3, MIF,
MIF4GD, MIGA1, MIGA2, MIMS1, MINAR1, MINDY1, MINDY2, MINDY3, MINDY4, MINK1, MINPP1, MIOS, MIPEP, MIPOL1, MIR1915HG, MIR9-1HG, MIS12, MIS18A, MIS18BP1, MISFA, MISO1, MISP3, MITD1, MITF, MIX23,
MKKS, MKLN1, MKNK1, MKNK2, MKRN1, MKRN2, MKRN3, MKX, MLEC, MLF1, MLF2, MLH1, MLH3, MLIP, MLLT1, MLLT10, MLLT3, MLLT6, MLNR, MLX, MLXIP, MLXIPL, MMAB, MMACHC, MMADHC,
MMD2, MME, MMEL1, MMP1, MMP10, MMP11, MMP13, MMP14, MMP15, MMP16, MMP17, MMP19, MMP2, MMP24, MMP25, MMP28, MMP3, MMP7, MMP8, MMP9, MMRN2, MMS19, MMS22L, MMUT, MN1,
MNAT1, MND1, MNMIP1, MNS1, MNT, MNX1, MOAP1, MOB1A, MOB1B, MOB3A, MOB3B, MOB3C, MOB4, MOCOS, MOCS1, MOCS2, MOCS3, MOGAT1, MOGS, MOK, MON1B, MON2, MORC2, MORC3, MORC4,
MORF4L1, MORF4L2, MORN1, MORN2, MORN4, MOSMO, MOSPD1, MOSPD2, MOSPD3, MOV10, MOV10L1, MPC2, MPDZ, MPG, MPHOSPH10, MPHOSPH6, MPHOSPH8, MPHOSPH9, MPI, MPLKIP, MPND, MPP1, MPP2, MPP3, MPP4,
MPP7, MPPE1, MPPED2, MPRIP, MPST, MPV17, MPV17L, MPZ, MPZL1, MRAP2, MRAS, MRC2, MRE11, MREG, MRFAP1, MRGBP, MRGPRD, MRGPRF, MRM1, MRM2, MRM3, MRNIP, MRO, MROH1, MROH5,
MROH6, MROH8, MRPL1, MRPL10, MRPL11, MRPL12, MRPL13, MRPL14, MRPL15, MRPL16, MRPL17, MRPL18, MRPL19, MRPL2, MRPL20, MRPL21, MRPL22, MRPL24, MRPL27, MRPL28, MRPL3, MRPL30, MRPL32, MRPL33, MRPL34
